Gene set: SIM2 human tf ARCHS4 coexpression
Species: Homo sapiens
Database: Enrichr library ARCHS4 TFs Coexp
Set type: genes whose expression correlates most with the named gene across public RNA-seq samples
Resource: http://amp.pharm.mssm.edu/archs4

Genes (299):
ZNF320, ASB3, CDK19, LGI1, HOMER2, ZNF608, RPL18AP3, ACOXL, COL6A4P1, LINC03042, FRK, GK5, CA5A, ADARB1, IHH, ZNF829, ANO7, ZNF814, AKAP9, HIPK2, RP11-124L9.2, GOLGA4, INTS6, FGFRL1, C2CD3,
KIAA1549, AP4S1, ZBTB10, ACKR2, RERE, CBR4, SLC25A16, ZNF674, AFF1, MTRFR, PAK4, SPATA20, MAVS, OR7E47P, SLC38A11, ZNF549, FAM174B, PLEKHH1, IPO5P1, C6orf132, SPDEF, ACP3, INTU, FAM241A, SFXN2,
CHAF1B, RILPL1, ATP2C1, SSPOP, XRCC2, DNAH5, SPTBN2, TRPM8, NPFFR1, PM20D2, UNC80, PATJ, BKGD, SH3RF1, BBIP1, RIMS2, PRR19, ABCC4, NEDD4, CHD6, CRISP3, WDR97, TMPRSS2, STEAP2, RHOU,
ANKRD13B, SERPINA10, PKD1L2, ZNF611, RP3-407E4.4, MEIOC, GPR137, HSPD1P11, ING1, KMT5B, FAM228B, CCDC169, MARK2, RP11-810K23.10, RP5-1000K24.2, IZUMO1, SLC26A8, CATSPERG, CASZ1, CARS2, MTARC1, ZC3H11D, ZNF841, OR4A14P, KCTD19,
CHRNA2, GPR179, AP1S3, CYP4F8, ATL3, TRIM72, GPRIN2, DISP3, NAALADL2, PCNX4, ARPIN, LRRC26, RP11-40A7.2, C9orf152, CCDC125, LPAR4, CNNM1, ZNF432, SLC45A3, OTUD6A, ZNF471, ACSL3, SLC29A2, AC074141.3, NDRG1,
PIGP, AC156455.2, NKX3-1, CANT1, ZNF761, ZNF891, BLOC1S6, KLK2, EPN3, CFAP69, ARHGEF7, ZNF577, AC016712.1, KCNH6, SPATA17, TRIB1, NAXD, IRS2, DOCK7, CNNM2, GYG2P1, C4orf36, MLPH, KLKP1, KLK4,
SYTL2, FTO, VWA2, C1orf116, NBEAP1, C2orf92, ZNF562, EFCAB12, PRAC1, ZNF615, FSIP2, ARHGEF38, KIAA1217, TMEM192, RASEF, DNASE2B, ZNF382, MAP3K12, ZNF614, ACACA, ADAMTSL3, HNRNPA1P54, MARVELD2, HOXB13, XKR9,
ARL17A, CRYBG1, ZNF793, GOSR1, POTEI, BCAM, TTC6, MRNIP, DOP1B, SPON2, PRAC2, MCF2L2, MESP1, MIX23P3, MCCC2, TRGC1, ACOT11, STEAP1, LINC02210, CTD-2224J9.8, NEDD4L, BTBD6P1, GNRHR2, CLDN8, WNK2,
ARHGAP28, ASTN2, ARHGAP6, RP11-307A17.2, MIPOL1, TIGD6, NCAPD3, GTF2IRD2, CACNA1B, SSTR5, PRUNE2, PHF12, TDRD1, ZNF26, CACNA1D, SARM1, ZNF350, MAML3, HLCS, ARFGEF3, AR, RP11-599B13.9, PDE9A, CEACAM19, PMEPA1,
ZNF713, ZDHHC24, ZBTB8B, CATSPER2, ACP4, FSBP, GRHL2, CWH43, ERG, AMD1, CHRNB2, POTEH, RBM47, TPM3P9, TPD52, TTC7B, CSPG4P12, NDUFV3, WDPCP, NUMA1, PLA1A, SIPA1L3, AC002553.4, RP11-235E17.5, FOXA1,
HOXC6, ABCB9, HOXA13, SACK1F, SPATA6L, ZNF385B, ATXN2, MORC4, CLN5, TBX3, LRTM2, ZNF462, TMEM212, ATAD3C, PROSER3, IGF1R, WTIP, HMGN2P46, PYY2, OTUD7B, PCDHB13, SPATA31G1, CLK3, TBX1, RALGAPA2,
TRIM52, RGPD5, RPL7P16, SLC30A4, TMEM182, PTPN3, SUZ12P1, SAXO5, USP54, GREB1, KIAA1328, KCNJ3, IQANK1, IQCN, KCNB1, CYSLTR1, CCDC122, SRMS, HECTD4, TTC34, ZNF649, CRYBB2P1, TM7SF2, NPDC1
